# mesenchymal to epithelial transition involved in metanephros morphogenesis

Organism: Danio rerio
Source: Gene Ontology annotations
Aspect: biological process
Evidence codes: IEA electronic annotation

A transition where a mesenchymal cell establishes apical/basolateral polarity,forms intercellular adhesive junctions, synthesizes basement membrane components and becomes an epithelial cell that will contribute to the shaping of the metanephros.

Genes annotated directly: involved in, IEA (4):
- sall3a (spalt-like transcription factor 3a)
- sall3b (spalt-like transcription factor 3b)
- sall1b (spalt-like transcription factor 1b)
- sall1a (spalt-like transcription factor 1a)

Identifier: GO:0003337
Parent terms: is a epithelial cell differentiation involved in kidney development; is a mesenchymal to epithelial transition; part of metanephric renal vesicle morphogenesis
